Compound: NITREFAZOLE
Species: Homo sapiens
Database: DGIdb

Targets (7):
- ADH1A (alcohol dehydrogenase 1A (class I), alpha polypeptide): inhibitor; ChEMBL
- ADH1B (alcohol dehydrogenase 1B (class I), beta polypeptide): inhibitor; ChEMBL
- ADH1C (alcohol dehydrogenase 1C (class I), gamma polypeptide): inhibitor; ChEMBL
- ADH4 (alcohol dehydrogenase 4 (class II), pi polypeptide): inhibitor; ChEMBL
- ADH5 (alcohol dehydrogenase 5 (class III), chi polypeptide): inhibitor; ChEMBL
- ADH6 (alcohol dehydrogenase 6 (class V)): inhibitor; ChEMBL
- ADH7 (alcohol dehydrogenase 7 (class IV), mu or sigma polypeptide): inhibitor; ChEMBL
